Organism: Rattus norvegicus
Source: NCI-Nature Pathway Interaction Database, Enrichment Map gene sets
Note: members projected from human orthologs

Genes (28):
- Abl1 (ABL proto-oncogene 1, non-receptor tyrosine kinase)
- Abraxas1 (abraxas 1, BRCA1 A complex subunit)
- Atm (ATM serine/threonine kinase)
- Bid (BH3 interacting domain death agonist)
- Brca1 (BRCA1, DNA repair associated)
- Cdc25a (cell division cycle 25A)
- Cdc25c (cell division cycle 25C)
- Chek2 (checkpoint kinase 2)
- Ctbp1 (C-terminal binding protein 1)
- Dclre1c (DNA cross-link repair 1C)
- Fancd2 (FA complementation group D2)
- H2ax (H2A.X variant histone)
- Kat5 (lysine acetyltransferase 5)
- Mdm2 (MDM2 proto-oncogene)
- Mre11 (MRE11 double strand break repair nuclease)
- Nbn (nibrin)
- Rad17 (RAD17 checkpoint clamp loader component)
- Rad50 (RAD50 double strand break repair protein)
- Rbbp8 (RB binding protein 8, endonuclease)
- Smc1a (structural maintenance of chromosomes 1A)
- Smc3 (structural maintenance of chromosomes 3)
- Terf2 (telomeric repeat binding factor 2)
- Tp53bp1 (tumor protein p53 binding protein 1)
- Trim28 (tripartite motif-containing 28)
- Ube2n (ubiquitin-conjugating enzyme E2N)
- Uimc1 (ubiquitin interaction motif containing 1)
- Xrcc4 (X-ray repair cross complementing 4)
- Ywhab (tyrosine 3-monooxygenase/tryptophan 5-monooxygenase activation protein, beta)

Pathway: ATM pathway
